# Erythroid Cell CL0000764

Organism: Homo sapiens
Source: Enrichr library Azimuth Cell Types 2021
Set type: marker genes of a cell type
Resource: https://azimuth.hubmapconsortium.org/

Genes (11):
AHSP, ALAS2, CA1, HBD, HBM, IFIT1B, SELENBP1, SLC4A1, SNCA, TMCC2, TRIM58
